negative regulation of dauer entry
Caenorhabditis elegans, Gene Ontology annotations

Any process that stops, prevents or reduces the frequency, rate or extent of dauer entry.

Identifier: GO:1905910
Synonyms: down regulation of dauer entry; down regulation of nematode entry into dormancy; down-regulation of dauer entry; down-regulation of nematode entry into dormancy; downregulation of dauer entry; downregulation of nematode entry into dormancy
Parent terms: is a negative regulation of dauer larval development; is a regulation of dauer entry
Regulates: negatively regulates dauer entry
Aspect: biological process
Evidence codes: IGI genetic interaction; IMP mutant phenotype

Genes annotated directly (9):
- ins-2 (putative insulin-like peptide beta-type 2): involved in, IGI with daf-28 PMID:24671950
- ins-4 (putative insulin-like peptide beta-type 1): involved in, IGI with daf-28 PMID:24671950
- daf-2 (Insulin-like receptor subunit beta;Protein kinase domain-containing protein;receptor protein-tyrosine kinase): involved in, IMP PMID:21531333; IMP PMID:24671950
- ins-3 (putative insulin-like peptide beta-type 3): involved in, IGI with daf-28 PMID:24671950
- ins-6 (putative insulin-like peptide beta-type 5): involved in, IGI with daf-28 PMID:24671950
- daf-7 (Dauer larva development regulatory growth factor daf-7): involved in, IMP PMID:34260587
- kpc-1 (Furin-like protease kpc-1): involved in, IGI with daf-28 PMID:24671950
- egl-3 (Neuroendocrine convertase 2): involved in, IGI with daf-28 PMID:24671950
- daf-28 (uncharacterized protein): involved in, IGI with egl-3, kpc-1 PMID:24671950; IGI with ins-6, ins-4, ins-2, ins-3 PMID:24671950
